KMT2B (lysine methyltransferase 2B) (part 4 of 8)
Homo sapiens, GTRD 20.06

Method: at least one ChIP-seq meta-cluster of the factor in the promoter, -1000 to +100 bp from the transcription start site

Bound genes, continued:
NDRG1, ZNF793-AS1, TNFSF13B, AFF1, RNU6-950P, LTO1, NCK1-DT, LINC00867, AC010997.3, RPL5P24, DUX4L17, GAA, TOB2, ENSG00000232879, IFT57, FLOT2, C10orf88B, MSANTD4, KRT13, ENSG00000248884, NBPF14, TOMM70, SUSD2, AC006111.1, ENSG00000259251,
MT1X, CTU2, SLAMF1, ALOX5AP, FAUP4, MRFAP1L1, ENSG00000228322, ENSG00000227492, PIK3CD, ENSG00000214106, EPS15, ENSG00000275348, ENSG00000278822, NDUFB2, AC022201.2, ENSG00000227073, TXLNGY, WASHC2A, NMRAL1, KIAA0513, ENSG00000229766, YY1AP1, LOC100419512, H3C6, FAM149DP,
SSBP2, ENSG00000227028, MIR141, MIR4774, NAPSB, AC243571.2, SLC41A1, ANKRD18B, VSX1, ASCC1, TRMO, PPOX, ENSG00000256982, HDAC8, CRYBB2P1, SPTA1, AANAT, SRP19, POLA2, RPL7AP39, TUBD1, THBS4-AS1, TRPM4, PIP4K2C, ALPK2,
NOP56, PRRX1, GPA33, KRT2, AP001172.2, HCG25, TMEM9B, ENSG00000265342, KRTAP5-14P, AP3D1, RPS15P2, MIR137HG, PIBF1, PPHLN1, VEGFA, ESPL1, PRLHR, SEZ6L2, LINC02377, ENSG00000249068, MIR4257, SYT16, RETREG3, ZNF500, LOC124905013,
ENSG00000249149, PARVA, SLC18A1, ARIH2, ENSG00000228506, NOS1AP, RCN3, ENSG00000187812, ENSG00000242387, DNAJC19, ENSG00000260851, GRHL3, FKBP2, CACNG8, NCOA4, LINC01738, CKB, ENSG00000254553, H4C13, OSGIN2, SLC25A44, LINC01623, PHGDH, CNPY3, CYP2S1,
FHL1P1, ENSG00000268750, NUP160, POFUT2, C12orf42, Y_RNA, MTUS1, PPEF1, RNU6-1276P, ADAMTS17, MED8, NAP1L4, DAD1, TRRAP, BBS5, SNX12, AK2, ENSG00000268364, NSMCE1, ENSG00000226580, VTRNA1-2, RGS12, SEMA3D, BTNL9, ATG5,
ENSG00000261886, RN7SKP190, MIR551A, ENSG00000255018, LINC01482, AC012508.2, PRICKLE2-AS3, RRP1B, AC001226.1, ARHGAP19-SLIT1, LEKR1, SHROOM4, ENSG00000214900, ENSG00000280161, CEROX1, LOC642474, CHID1, GNG5, AL359182.1, SCGB1D2, FAM185A, LGI4, WDR36, H3-3B, KPNB1,
RAB11FIP4, SP4, COX18, ZNF277, AC246785.3, ENSG00000275294, CACYBP, TFPT, PALM2AKAP2, PURPL, ENSG00000283321, RIPOR2, BST2, OPLAH, RAI14, SMC5, HLA-A, AMMECR1L, DYNC1I1, LINC00662, GTSE1, PEX13, NCK2, PUDP, LRRC75A,
CDKL4, FBXL8, IFITM3, R3HCC1, PAXIP1-DT, CHLSN, JARID2, NEIL1, ZNF613, ENSG00000175170, NKPD1, MIDEAS, MYPN, PLS3, AC011726.3, SMAD3, ENSG00000258955, RPL21P95, RUVBL2, MRPL36, SUPT6H, C5orf46, SLC38A4-AS1, RBM38, IRGQ,
RPSAP54, ENSG00000253320, KIF17, FCGRT, ENSG00000227508, IGLV6-57, ZNF766, MIR298, CTTN, ENSG00000258623, PCDHGA11, CUL3, COX15, SREBF1, PRAC1, TXLNG, RNU6-553P, FOXB2, DKK1, ENSG00000280220, C8orf34, SEMA5B, AC009806.1, SETD4, ENSG00000270607,
CD46, PCYOX1L, TLR1, NOL7, KIFC1, CT69, SULT6B1, CARD10, OSTC, ENSG00000258967, LRP1B, CASP6, AL390774.2, RBM3, FGD2, SARNP, SNRPA1, TP53BP1, C17orf67, CALU, ARPC1A, PRAM1, KCNC4-DT, ARHGAP21, AL139424.1,
OR1L4, TEX14BP, LMF2, TNNC2, SGMS2, GVINP1, AC080078.1, AC087318.1, SF1, COMMD1, ENSG00000238279, ENSG00000271991, ENSG00000232725, ENSG00000254134, AC006357.1, ENSG00000241636, KLK7, HMGN2, RNASE11, ENSG00000258256, ENSG00000234421, EFCAB3, ENSG00000228283, MED17, ENSG00000279255,
MT-RNR2, MIR4752, ENSG00000260678, AC034223.2, RNVU1-6, CISD1, RORA, ENSG00000237298, MAP1B, ENSG00000242267, SAFB2, SH3TC2, TXNDC15, FGD5, LOC101927259, STAU2, NOXO1, F2RL3, TBL3, DSCAML1, HLA-F-AS1, GCLC-AS1, SNORA7A, UFD1, ENSG00000164616,
ARPC3, ENSG00000218069, ALG3, UTP6, NT5C1A, UBXN2B, SLC8A2, ITGA10, RAD9A, LOC124900558, DACT3, C2CD4A, UBE2D3, FOXF1, HSD17B1, NCAPH2, BCKDK, STAT2, EXOSC2, C1orf21, MRPL50, ENSG00000229715, FGFBP2, ENSG00000278982, TTC31,
MMP8, ENSG00000228236, MKNK1, TMEM63B, LINC02798, CARD6, DNAAF3, CLEC4G, LINC01736, ENSG00000218617, CPB2-AS1, TRIM67-AS1, MIR378G, AC011997.1, NDUFB6, ENSG00000273750, TNKS2, ACAP3, AL354893.2, SMIM10L2B, FGFRL1, HPCAL1, AC025580.3, ENSG00000280890, CFAP57,
LINC02518, OGFOD1, NUCLEOLIN, GCLC, ENSG00000279665, ENSG00000213310, ENPP7, APBB2, CPED1, KATNAL1, NFXL1, TRPT1, ADCY1, CHRNB4, AP1M1, H2BC16P, INTS7, ENSG00000235911, LOC105370777, EFHD1, FOXC2, CHODL, ENSG00000237728, EIF2S1, TTC24,
RMP24P1, INO80B-WBP1, AOX1, PLCG1, OR51A8P, Z97653.1, ENSG00000237234, CCDC169-SOHLH2, MCM3, CCT2, ENSG00000232412, SEMA4A, SACK1F, FOXO1, APOBEC3G, UBA5, COL3A1, TYW2, ZBTB8A, CCDC90B, MIR429, C1R, TRAPPC2B, CCDC167, SERPINH1,
ZIK1, CFAP418-AS1, PPAN-P2RY11, ENSG00000273345, WDR73, ENSG00000267340, RNA5SP242, C1orf167, F11-AS1, TET3, CALHM1, SUSD4, USP10, AL031848.2, LL0XNC01-250H12.3, ENSG00000228432, ENSG00000237092, TMEM132B, RASL11A, SHISA2, CMPK2, NBEAL1, ZFR2, GGA2, LYPD6B,
RNF157-AS1, PSMB5, ENSG00000279265, MYO1H, DYNLT2B, AC092807.3, CFAP43, ARHGAP44, PARLP1, NAGPA, HSD17B11, PLXNB1, ANKRD11, MRAP2, SLC4A4, CCNB3, AC009126.1, ENSG00000280354, DTWD2, GDAP1, RPL27P3, LMAN1L, CEP170, AC128709.1, AGA,
AP001970.1, ZNF420, ENSG00000141979, RPL36AP47, CD274, LINC02870, AC073530.1, ENSG00000273112, KLHL7, C1QBP, AC090206.1, ERH, MYLK4, TBC1D23, HSBP1L1, PRKCZ-DT, PSMD1, SSH3, ZNF780A, FOXH1, GPS2, STUM, ZNF770, ENSG00000236677, PGAM5,
MAP3K1, CATSPERB, EGR3, TMEM266, SLX4IP, NAA50P2, CLNK, NEURL2, TMEM216, APOB, GRIK1-AS3, ZNF430, MAP7D1, FBXO32, ENSG00000254424, FADD, RNF157, TMEM203, ENSG00000263627, ARSK, ELOVL3, IGSF8, RHBDF1, CLASRP, FUT6,
AC091153.4, UTP18, RYR2, MIR550B1, SCAT8, TUBB4B, ENSG00000259512, MAGOH, DCBLD1, RMI1, PPP5C, AC145207.1, SIRAL1, EPCAM, PDLIM7, ID4, SP8, ENSG00000261130, ZNF419, AC034213.1, LINC01914, OSGIN1, SULT1B1, VPS33A, TTC39C-AS1,
LINC00612, ENSG00000276609, LINC01354, PSMD2, CPTP, MKLN1, ORAI2, LINC01348, AF124730.1, ENSG00000235748, ZNF345, CSTB, AGFG1, TTC39A, AL645924.1, BRD9P1, RAB5IF, TAB2, AC011481.1, VAV2, ZEB2-AS1, EML3, RPA3, FHIT, ADAMTS3,
TNPO1, MAN1A1, MRPS26, PDIK1L, RP1, NARF, SLC12A9-AS1, ENSG00000233836, MACROD1, FAM133A, MAP4K4, MIR3649, AL161937.1, TNFRSF10B, CAB39, NAA50, OSBPL10, ZDHHC17, LONP2, AC011374.1, INCA1, ENSG00000226149, BCL9, AC136618.1, STK35,
HEXA, BBX, MINPP1, ENSG00000223485, CENPO, MRPL48, LSM2, TLX1, AC013480.1, RHEB, NEMP1, RNF14, ENSG00000252410, RCL1, CYP2T1P, CNOT11, SMIM5, RSAD2, ZNF460-AS1, RAG1, AC010654.1, MIR4633, PCTP, ST13P4, TIMM22,
AC005280.1, CRIPT, CHST3, ACP3, LOC124904135, ENSG00000223745, ANKRD13A, LINC00620, JAK2, ITIH2, TMX3, GUSBP1, ENSG00000229143, ASGR1, ADIPOR2, CDC26, MGST2, HSF2BP, ENSG00000227177, GPRC5B, ENSG00000219619, ATPAF2, GPLD1, ENSG00000224948, IGLV3-19,
SELENOM, UBE2I, SHANK2-AS1, SEC23IP, WDR7-OT1, HSPB2, KCNAB2, ENSG00000262001, CD163, ABCB9, UBR4, TNRC6A, ITGA6, DCLRE1A, PIGV, CRTAP, TGS1, LINC01448, CLGN, SLC26A5, ENPP7P7, ENSG00000269706, PAX8, CSTF2, ENSG00000283316,
ENSG00000235586, MMP7, CARD19, ATP23, ACOT8, LINC01898, MFAP1, PPARD, LINC02761, NSMCE2, TSC22D1, ENSG00000205622, HSPA1A, C8G, HEMGN, AL122125.1, AC103591.3, ENSG00000196395, RN7SL521P, PCDHGB1, LOC124902453, LINC02115, SKIC8, ENSG00000233038, TALDO1,
SNORD71, OSM, TCL1A, SFTPD, YDJC, UBE2H, HYI-AS1, CLPTM1L, BCL3, ENSG00000271576, GNAO1-DT, FEM1B, AP003555.1, PARP10, ATP6V0D1-DT, PCDHGA3, ENSG00000224988, TAFA4, PNO1, CDIPT, HIPK1, ZNF93, C20orf203, HADH, ENSG00000164053,
RADIL, NECTIN1, TCF7L2, PSMD7-DT, WNT2, RAB4A, DCAF16, PDS5B, CTNNA2, RNF213, IFRD1, NOSIP, CASP5, HNRNPA0, DNAJC5, KCTD8, GDAP1L1, SECISBP2, PLEKHG4B, LINC02372, GRAMD1B, GALE, IPO13, DNAAF4-CCPG1, RHBDD3,
YPEL1, SCTR-AS1, ENSG00000182057, AC067930.3, TMEM17, RAD51AP1, NLE1, ARHGAP1, RFC1, ITLN2, CRHR1, CAP1P2, PPA1, RTKN2, PPP6R2, RN7SL653P, ENSG00000271395, GSEC, AC098934.4, HNF1A-AS1, ENSG00000225398, TIMM23B, ENSG00000271714, ENSG00000261485, HTD2,
NT5DC3, PABIR2, BCO2, AL390719.2, TIFA, RELB, CRK, ENSG00000270954, AC069023.1, OTX1, RUBCN, CNTNAP1, AC100830.2, NR2F1-AS1, KATNAL2, ABCB7, CAP2, LINC01728, STOX1, GLT8D2, HERC6, NSRP1, AL121790.2, DNAJA2-DT, ENSG00000257921,
AC026471.4, RAB2B, IGFBP6, CMPK1, AP003419.2, SNORA63B, ENSG00000277072, TBC1D4, VMA22, CDC37L1-DT, ZNF559-ZNF177, RPL8P5, RNFT1-DT, DANT2, HPS5, ENSG00000260584, AC018521.3, ARNT2-DT, RCBTB1, LRRC14, ZFP3, AC016257.1, TWF1, DNAAF4, ANXA5,
PCLAF, ZNF510, TFG, NCBP2L, ZNF570, ENSG00000254140, TMEM183AP2, ENSG00000233821, GPM6B, CT62, MARS2, IRF5, TRA2A, TIAM1, CHRM3-AS2, BTAF1, GLCCI1, TMEM131, AC130324.2, SYS1-DBNDD2, ATG12, TSTD3, AC109322.1, MAOA, EMB,
RFXANK, CYB5R4, ZBTB4, AC027288.1, AL583722.2, VPS28, AQP5-AS1, MR1, SRBD1, PIM3, UHMK1, AC116021.1, NAPRT, RPGR, RPS8, AL583839.1, TACC3, CIROZ, RPSAP5, ENSG00000267203, SYT14, RNA5SP146, RENBP, NXPH4, EFCAB11,
AL020994.1, G6PD, LINC00973, TMEM243, STARD4, GARIN1B, MMP19, COPB2, ANKRD17, TUBBP9, AQP11, OR2W2P, FIBCD1, TAOK2, STEAP2-AS1, ZCCHC17, RAN, GMPPB, AL592114.3, AC104823.1, RPL3P8, KSR1, CCDC184, AL359878.1, UVRAG,
TSNAX-DT, MRPL55, MNAT1, MYO5B, CRYZL1, CHD9NB, ECSIT, ENSG00000279322, TMEM258, CNOT12, KIAA1191, FAM86FP, COIL, PIAS1, ENSG00000268669, KDM7A, FASTKD1, LOC105377797, GPRACR, AC078850.2, NHLRC4, PCDH9, ENSG00000255547, MTMR8, TFEC,
AHNAK2, STK38L, ENSG00000228702, RFX5-AS1, GLI2, CHIC2, TMEM121, CAPN5, ENSG00000205822, MIATNB, TTC23, CFAP206, ALG12, SOWAHD, PSMC4, AC005837.4, CDC42P1, TDG, F2R, LOC101928053, ENSG00000263312, ZC3H3, FBXL15, TNFRSF10A, PEX11A,
TRDMT1, SNX4, DCAF13, ENSG00000254086, LOC101927993, ENSG00000234323, FRG1HP, SEH1L, PODXL, RNA5S11, LRIG3-DT, ARL2-SNX15, KIAA0825, THAP6, LOC105376060, ENSG00000280193, ENSG00000248515, MAGI3, SPTAN1, PPIC, ENSG00000281332, ZNRF2, THRA, WDR12, DUSP29,
LOC105375924, ASB13, HCG18, SUN1, PHYHD1, SLCO3A1, ZSCAN9, TCP11L2, ENSG00000120341, MAST2, ENSG00000185168, RPS20P28, MLH3, USB1, ENSG00000251967, AL662791.1, TELO2, LINC02363, MIR5087, PIGT, ENSG00000282827, LST1, CYP2E1, INPP5E, ZNF850,
PSMA1, LOC124901507, GOLGA8A, RBMS2, FAT3, DRG1, PCK1, EMP2, ENSG00000253535, CENPM, CBFB, NMRK1, ENSG00000275033, ENSG00000230310, SENP7, PKIA, PROX1, MIR1225, ENSG00000260526, GABPB2, SACM1L, STIM2, ENSG00000257839, LINC01336, SPMAP2,
TAF6, RCBTB2, DMXL1, MGRN1, CYP4F8, TMTC3, NUMA1, SASS6, GOPC, CCDC183, H2BC13, ZNF624, AP000842.1, NMBR, IP6K1, ENSG00000266302, AC012557.1, THADA, EIF2AK3-DT, POLR2J2-UPK3BL1, ARFGEF1-DT, NDUFV3, ANAPC10, GBF1, AGTRAP,
AC125494.1, AC009086.2, ENSG00000245910, ENSG00000278862, BAK1, MAP1LC3B2, DFFA, RNF138, SPRED1, LOC105379224, ANP32A, ENSG00000226212, ENSG00000226912, ABLIM3, ACADVL, AVPR2, ADAMTS15, MIR618, TCTN1, RPL7P30, RNVU1-15, FKBP11, ENSG00000224968, PAPOLB, FOCAD-AS1,
AC068672.1, SMC2, TARBP1, SLC38A7, ENSG00000251396, LOC124900406, TNNT1, EPCIP-AS1, RNU6-1213P, AC010198.1, NEPRO-AS1, MSMP, FUCA1, TAT-AS1, PRKCA, IKZF3, AC090826.2, ENSG00000234571, CCT3, MAK, RNU6-502P, IRAG1-AS1, ZNF839, CCPG1, DGAT1,
AC093249.2, GFOD1, RHBDD1, SNU13, KIRREL3, CNP, MIR4531, RDM1P5, FMR1, BNIP3P39, LOC102724877, LAYN, PITX3, DSCC1, RASD1, CD34, AFMID, ZNF555, COPG1, SART3, AC090559.2, ENSG00000225513, FBXO17, UNC13A, MIR128-1,
TTLL1, ALDH8A1, PNRC1-DT, HTRA1, ENSG00000248334, PPL, DDHD1, PAPLN, MIF, ENSG00000269403, CDK5R1, WASH2P, AC005482.1, NSG2, ENSG00000255760, LOC100996437, BEGAIN, TRPC4AP, ENSG00000227589, H2AC15, RADX, ZNF548, U47924.2, NPAS3, AC017104.1,
VPS13B-DT, ATXN7L2, ENSG00000267047, ENSG00000264538, RGS10, ENSG00000234142, ENSG00000272438, ENSG00000227706, ENSG00000264920, LY6E, PDE4D, EMILIN1, ENSG00000235944, ZFX, CALM1, VCL, GZMA, MED26, ZMYM2, ZNF326, YWHAB, KARS1, GNA14, ENSG00000225813, H1-0,
CYP26A1, MRPS7, KLHL20, VASN, ENSG00000258690, ALOX12B, ENSG00000154874, TMEM190, SNX8, PPME1, TTC14-DT, LOC100288416, SH3RF3, FRRS1L, ENSG00000258311, IQCE, HS3ST3A1, HMOX2, AL583722.1, RIC3-DT, MORN2, EXD2, ZNF768, SLC35C1, ENSG00000232874,
RPL26L1-AS1, TNIP1, ENSG00000214433, ZNF280A, DPEP1, AL354813.1, ENSG00000280417, L3MBTL3, RNU6-1096P, TSNAX-DISC1, REL-DT, ARHGAP22, MYCBP, ENSG00000226767, NCOA6, AC026202.3, NGRN, ENSG00000230438, NQO1-DT, AL356414.1, TLCD4-RWDD3, NACA, HAT1, SLC8A1, GTF3C5,
ZBED8, AP003396.3, ENSG00000221031, ASNSD1, RPL9P14, PKD1, RBM12B, RTN2, ANKRD55, CHCHD6, SASH3, LINC00467, ENSG00000279539, ENSG00000259863, HSPA13, RPS7P6, HOXB9, ACSL3, ZSCAN12, GIMAP2, BRIX1, FAAH2, ENSG00000279444, LYST, R3HDML-AS1,
MTHFR, CYFIP1, RNA5SP54, AC011601.1, RNF123, GNL3, ABCF1, RARS2, FCER2, ENSG00000244541, RNU6-466P, AL138831.2, UBE2R2, RNA5SP432, ARSB, CCDC30, PHACTR3, ALX4, ZDHHC12, NCEH1, KEAP1, OGN, PMFBP1, MIR548AU, NRXN3,
MTCO1P12, RNVU1-19, SLC16A14, MTMR12, AC012404.2, MRPL21, INTS13, HMCES, GPT, ZBTB42, AC068473.5, NOVA1-DT, LINC01968, LRRC28, MON2, STRC, RNU6-883P, SNHG28, ENSG00000260498, SLC39A1, ENSG00000188002, RRP9, MRPS30, ENSG00000269473, GBX1,
AP000915.2, LINC01444, BTG3-AS1, AC005757.1, JPH1, L3MBTL2, H2AC11, LY6G6D, NUP50, AC010335.1, ENSG00000225496, ENSG00000235159, ENSG00000263873, ASPNAT, SOX6, ENSG00000262772, GSDMD, ZNF251, UQCC5, HOXC-AS1, TMEM268, ZNF584, MED29, DDX60L, ENSG00000253823,
CHRNB1, AC064852.1, LINC00477, TRNP1, PDXDC1, SOCS1, IFT74-AS1, LMNTD2, PPP5D1P, MAP7, CA5BP1, MIR4524B, ENSG00000230039, RNF224, RNU6-940P, TOLLIP, ZIC2, STK17A, IGLV7-46, NDUFAF5, NSUN7, NAB1, PHF11, RAD18, DUSP12,
ALDH9A1, DUT, RNU5A-8P, ACOT6, ENSG00000279992, ENSG00000258168, RGS5, MAPKAPK5, DYNLT5, OOSP1P1, ZNF675, LIN7A, AC006238.1, CYP1B1-AS1, HECTD4, ENSG00000215464, ENSG00000236658, CDC42BPB, VSIR, ENSG00000224361, DBF4B, CD84, CRY2, SPECC1L-ADORA2A, ECM1,
SLC5A3, ENSG00000221990, DERA, TMEM119, ZNF582-DT, DNAJC10, ARAP3, ENSG00000230695, CGNL1, ZBTB20-AS4, PYURF, AL161669.1, LINC01101, AL158211.3, DPAGT1, CLEC1A, MOV10, MSRB3, DDX18, LINC00347, ENSG00000257582, CPS1, AL358781.1, UFSP1, ENSG00000271430,
LOC105370489, SPRR2D, FCMR, AC108136.1, AP002478.2, CLN8, AC127521.1, DMD, CSRNP3, COPS7A, RGS13, KCNN1, MYBPH, HAL, ENSG00000272693, ZNF696, CDC14B, ZNF536, ENSG00000231417, AKAP8, AUH, ZNF502, KLK10, SYNJ2BP, TSSK6,
RN7SL748P, SOX21, TUBAP2, SIRT7, C14orf93, TMEM272, ACTR6, PALM3, LOC780529, ENSG00000237301, AC090109.1, SKI, NTPCR, CDADC1, PDF, QARS1, EIF2A, ETAA1, AC007686.3, SLC45A1, L1CAM, THEM6, NCKAP5L, METTL18, GTF2B,
LYL1, AC012501.2, KRT27, N4BP1, ENSG00000228393, EXO1, RPL7AP60, ANKRA2, LRRC59, AL161785.3, AC022509.3, RNA5SP38, GPAA1, EIF4EBP1, CAPN8, SNRPE, CH25H, DENND3, MIR6797, AC233280.1, SNORD114-22, IGKV1D-17, TOP2B, IDH2, ENSG00000231550,
TMCO6, BSPRY, ENSG00000279286, CCNC, VPS26C, ERN2, HINT3, ENSG00000259441, ENSG00000228288, ENSG00000258376, PRKAR2A-AS1, ENSG00000261691, ENSG00000111850, BTBD7, LMF1, PPP4R1, ENSG00000260971, PPP1R21, CYRIA, MTFR2, ENSG00000265028, MGAT4B, LRRC37A3, ENSG00000255471, NUP85,
ENSG00000248461, SLK, ENSG00000260239, KIZ, RNU1-5P, IGKV3D-7, ADORA2A, ENDOG, SYTL2, PACS2, ARL2, GABPA, AC012366.1, SGCB, DPP9, MAT1A, SLC47A1P1, KYAT3, SLC1A3, RPSA, ENSG00000258101, SLC12A5-AS1, DAB2, ENSG00000213016, AC008764.6,
LSM14B, MIR574, RPL10, BCL2L2-PABPN1, CPD, MCCC2, ENSG00000279901, MIR3939, RAD51, AP000350.5, DRAM1-AS1, SHTN1, ANKHD1, SLC38A2, PYCARD, ENSG00000256646, TEP1, LOC102723690, LINC02192, SLC25A25, PIH1D2, CDH1, IL16, LOC124904434, INSL4,
SCLT1, TRIAP1, PHKB, AC016907.2, LINC01988, ZGRF1, PDLIM3, WDR75, ZNRF3-AS1, SNORD25, LINC00910, LINC00839, ENSG00000220347, TNS2-AS1, CTSH, SCGB3A2, MIR103A2, LOC101926907, PAG1, SPCS1, LRIG1, IPO11, VXN, IL6ST, RPL32,
MARCHF6-DT, MPEG1, PPP1R9B, KAT2A, CIPC, DNAAF8, IL1R1, TBC1D31, ZNF786, AL136181.1, RNA5SP493, MIR4522, PKP4, PRDM11, CLN8-AS1, ITGA4, LOC124904522, NDNF, GAPVD1, ENSG00000251279, PIAS2, COX17, ENSG00000223608, SIVA1, AL050403.2,
TM4SF19, C19orf81, DHDH, ARRDC4, AGK, CST3, APOBR, METTL16, LOC124903931, RPS12, ZC3H14, TRAPPC10, DYNLRB1, QTGAL, XPNPEP1, PHKG1, TMEM45A, SAXO3, CREBZF, COL11A2, MIR22HG, RPL37, ENSG00000255104, RPS12P10, ENSG00000258120,
ENSG00000261002, NLRP2, CCT6A, ENSG00000255439, MEOX1, PATL1, ITGAM, RPS18P3, EIF3L, SLEAR, ENSG00000224007, STX1B, ITGAE, LPGAT1, TBC1D1, MAN1A2, DHRS2, CDC34, COG7, DAW1, ENSG00000248861, COX5B, AC093512.1, ENSG00000263748, GPATCH2L,
BCL7A, HOMEZ, TFF1, ENSG00000277112, SCN10A, SMOX, DCUN1D4, SMO, ZFAND3-DT, ENSG00000235115, RNPS1, SEC61A2, ADGRG6, ENSG00000278778, CYB5R2, ENSG00000266561, CCDC77, ILK, LINC00574, AL133268.2, ZNF571-AS1, EZR, PPFIA2, CFAP74, LOC122526780,
FAM168A, NUP62, ENSG00000267146, DOCK8, BSN-DT, PPP2CB, TMEM37, LARGE1, NEO1, CACNB3, TUBGCP5, ENSG00000270691, ENSG00000241721, SNPH, TSTD2, MARCHF5, ANO6, SPAG9, RNF227, KCTD20, ENSG00000258704, SPMIP6, SAMM50, PLOD3, H2AZ2,
ADSS2, KDM4D, SFT2D2, ITGA9-AS1, ENSG00000224063, ENSG00000270604, PADI4, ENSG00000225728, OLFML2A, SLC16A8, CENPE, PRSS23, LINC03051, LATS2, CREM, MKRN3, EIF2S2, TSLP, SCAF11, LINC00543, PORCN-DT, APOC2, CYP51A1, RAB3IP, ATF5,
KBTBD11-OT1, AC084819.1, NCF4, CHCHD10, TRPM8, TRAF3IP2-AS1, LYLDT1, ENSG00000261487, RNU4-10P, PTGER4, ZNF43, UBA6, CRX, CRNKL1, FRS3, MYO15A, ASTL, DNAJA1, PELO, PDGFRB, FIRRE, SDHAP3, PRKCI, GGPS1, ENSG00000215790,
CEP350, NRBP1, NR2F1, ENSG00000230372, TSEN34, ENSG00000268400, NRDE2, CNOT1, C10orf88, DLC1, RNA5SP89, COL6A1, AC004706.1, ENSG00000229386, ADAMTSL3, MIR1289-2, NKAIN2, RPGRIP1L, EIF4G1, RNF181, SLC11A2, ERMARD, STH, PRSS36, PDZRN4,
LOC124901355, STAT3, HIF1AN, PRUNE2, ZNF138, LY86, ENSG00000267150, UBL7, EXOC4, EREG, MRM3, MRPL3, PGM2L1, RANBP10, ENSG00000231160, SUGP1, NOSTRIN, ENSG00000249590, NUTF2P6, MTERF2, ENSG00000168852, NAV2, XPOTP1, XIAP, SEPHS2,
CACNA2D2, CLIC4, ENSG00000253817, LINC01376, AKT1, SIGLEC14, GGACT, COMMD2, ENSG00000261575, SLC38A5, KLF15, S100A12, GIPC1, DCTN3, UBP1, PPP1R14B-AS1, RGS9BP, DGUOK-AS1, SLC9A5, SRRM2-AS1, CLU, PRMT2IP, SAA1, AL354919.1, ENSG00000279407,
ENSG00000202360, ENSG00000145075, MS4A1, USP6NL, HOXA4, LINC01013, RAPGEF2, AMZ1, CCL24, AL669970.2, CD180, NRM, ENSG00000187536, MIR548D1, CEP63, EIF3K, LCA5, PPP4R3A, RPL21P122, RELA, ENSG00000264488, AC010139.1, ALDH1A3, GTF3C2-AS2, ZNF276,
GALNT3, PTCH1, TNS1, ZNF253, DNAAF10, POLG-DT, ITGB1BP2, PRIM2, ENSG00000260420, TEKT5, TMPOP2, CCDC126, LINC02620, TIMM8B, TP53BP2, SEPTIN9, SLPI, RTL6, ZNF397, KPNA2, OGG1, hsa-mir-423, H2AJ, ENSG00000272556, LOC100418885,
RPS25, STAG3L4, TMEM187, CA5B, ENSG00000250482, EIF3A, EVPLL, DENND3-AS1, ARHGEF2-AS2, ASPM, ENSG00000145979, RPL6, MIR6790, B3GALT6, SUMO3, RYR3, SLC17A6, MB21D2, ENSG00000267519, HSD3B1, AC008763.1, WASHC4, ENSG00000219891, VDAC1P9, ENSG00000280155,
AGO2, KDM4B, FBXO9, PSTPIP1, MLLT6, RPL21P18, ENSG00000241990, ISG20, ADAMTS19, TP53RK, THOC7, ZNF761, ENSG00000255432, ZBTB14, IDO1, ENSG00000253330, UQCRHL, ENSG00000253111, AC004233.2, DZANK1, ASAP1, TRIP10, SUCLA2-AS1, CZIB-DT, PCDH1,
CD2BP2, DNMT3A, PFN4, ENSG00000232480, RABGAP1L, ADAM9, PPP3CB, KLHDC1, PRKD2, MIR1224, AF064860.1, MIR34AHG, TAPT1, ATP13A3, ZNF652-AS1, MIR6076, EGFLAM-AS5, RASGRP3, LAMC2, CTNNB1, UPF3B, MIR548AL, ONECUT1, ADGRE3, PROB1,
RNF43, RINT1, LOC100128906, CCDC9B, ZBTB48, ENSG00000283352, HBEGF, RUFY3, ENSG00000279223, ADGRF3, ETNPPL, ENSG00000267582, LUCAT1, OXLD1, AC018761.2, JPH3, GFAP, IQGAP3, ENSG00000226819, ENSG00000234502, AC026347.1, ENSG00000115239, CFAP90, LOC124900471, POMZP3,
ZNF473, SNORD69, RNU6-714P, CPNE3, NME1, MPLKIP, ENSG00000214465, MVK, ITGA7, TMEM263, ENSG00000230385, SLC25A46, AC061961.1, ENSG00000273004, CCDC18, ABRAXAS2, ANKRD36C, AC104564.4, C5orf34, HAS3, AC087289.5, NFATC2IP, RUSF1, TMEM223, ENSG00000226486,
LOC124900409, AC009163.6, PPIL3, BSCL2, AC016751.2, AC010511.1, PRDX2, MDGA2, LINC01779, ACD, SDK1, CDHR3, UBAP1, RNA5SP208, MYO9B, RWDD3-DT, PTPRN2, AC114489.1, SGCE, KLF10, ATXN7L3-AS1, ATP1B1, DYRK4, CD40, RPS6,
MPIG6B, ZNF569, ENSG00000225931, MAPK8IP2, WAPL-DT, PTPRZ1, ARMCX3, ZNF638, IFNLR1, TP73, PCCA, LINC01970, PIGC, NAPA, SLC5A6, HIGD1A, LRRC56, PRKX, COL2A1, SMKR1, CHTF18, APC2, HAUS5, SOCS5, POPDC1-AS1,
ENSG00000253379, C4orf17, ENSG00000277809, LOC105374971, LINC01922, HSPA1L, AC004542.1, MRNIP-DT, NEMP2, GS1-24F4.2, SNORA61, EMC8, FCRLB, HDAC10, EVPL, PLEKHM1, ENSG00000235303, CMTM7, AP3B2, CFAP20, H3P33, AL158835.2, RNU2-37P, ENSG00000267048, PLCB2,
AC090844.2, DLK2, GRK3, RPL17, MXD4, AC084211.1, RN7SKP192, KIF5B, ENSG00000225521, LOC105374593, SPATA33, TPRG1LP1, COL5A1, ATP6V0C, MED13L, TDP1, LARP1, GUK1, TNFRSF9, CCDC148, CGB2, ZNF335, ENSG00000234695, ZNF3, RPL27AP3,
AC011498.1, RNF11, TLK1, ENSG00000242759, LINC02356, SLC10A4, ZNF782, RPL12, FGGY, IRF2BPL, NUBP1, ZNF691-DT, ENSG00000223475, ZDHHC19, FMNL3, CPSF2, MAST1, TBKBP1, ENSG00000244559, ZNF829, ELF3, ENSG00000232334, WDR37, TIGD6, SIM1,
FOXI3, ENSG00000266604, ENSG00000269588, GRP, AC106799.1, AC010761.6, LINC03048, SNORD33, TM9SF2, SBDS, PSTPIP2, CHCHD5, PRRT3-AS1, RN7SKP288, CCNJ, AP000781.1, RNF145, UBE2D1, SLC6A12-AS1, ENSG00000269968, AC009309.1, ADAMTSL5, PABPC1L, RPS2P37, ALB,
ENSG00000273998, UBE2W, ENSG00000228327, ISY1, LENG8, GPHRA, SYAP1, ENSG00000235083, MAPK8IP3, LINC02223, IL19, IQCH, TMEM238, ATP4A, ALDOC, NPSR1-AS1, KLHL5, ENSG00000242756, TIGD4, POLR2K, PPT2-EGFL8, TRIM45, DHH-AS1, AKAP17A, BANP,
PLEKHJ1, ENSG00000267321, ALDH7A1P1, SLC2A9, PEX12, AC023128.1, CHST2, ZNF26, ENSG00000279491, ZFP14, ENSG00000268858, LY86-AS1, SNORD34, MIR7-3HG, BEND6, LINC01852, AC116667.1, PECR, NYNRIN, CHMP4C, EHMT2, KRI1, ENSG00000223799, MAN2B1, GOLGA6L7,
DCAF17, XKR6, RELL2, ZNF587B, NMB, ZNF418, RPS6P8, GNPNAT1, ZNF233, CDK12, E2F7, TMEM130, SLC71A2, ENSG00000166848, PFDN5, PTK7, MIR1915HG, PPIAP28, SNORD43, LINC00607, CSK, ZDHHC4, ENSG00000279939, AC067930.1, PTPN12,
DUS4L, ASPH, RN7SL336P, SAMMSON, RN7SKP276, DHX15, CARHSP1-DT, AC013356.3, ARHGEF28, H3C13, LOC105372295, ENSG00000237646, ANXA2, KPNA4, PDP2, APOD, CASC11, ENSG00000226521, ESPNL, POLQ, SENP2, LHFPL6, AL450468.1, MT-ND3, SLIRP-OT1,
DNAJC9, LINC00632, ENSG00000223804, SPATA24, RPS23, RNA5SP222, NOTCH2, AFDN, ARHGEF19, ADCK1, KIAA0232, SPRTN, RAB32, ACLY, KCNG1, SAR1B, MRPL20, ATAD3A, KCTD15, MIR193A, ARFGEF2, HSP90B1, POP5, XAB2, ENSG00000226803,
STIM1, ENSG00000279284, UNC93B5, VPS16, AL449423.1, SMPD3, ENSG00000252868, ENSG00000253553, ENSG00000267764, SRGAP1, RN7SL635P, MTRES1, DCHS2, GNAI1, WDR90, SGCD, LOC105372705, CCNE2, AP001062.2, AL590302.1, AL450344.3, NUDT4, MAFG, ZNF814, PPM1A,
RAB3IP-DT, TRIML2, TTI1, PSMG1, SH3RF1, LOC124909446, SMPDL3A, FAM24B, ATM, PREP, P2RY6, ZFP41, AC254633.1, HERC2, CTNS, VNN1, ENSG00000254779, DIDO1, RSF1, MIR4322, AL132655.2, WWOX, DPP10-AS1, AVPR1A, DDX3Y,
TRAJ4, ZCCHC14, CHRNA6, PABPC4, KLHL17, CEP170B, SOBP, ACYP2, VPS13A, MIR3124, CDK2, AC129492.2, TTC14, ENSG00000196301, ENSG00000259215, SHPRH, SLC2A5, TMEM178B, AC103952.1, ENSG00000279204, CHSY3, SF3A3, PPM1E, EPB41L2, GALNT8,
PPP1R26, SDCCAG8, GLYATL2, SNHG26, LSAMP, PSME3, LZTS1, FLT4, CYBRD1, ENSG00000260173, TUBB3, CFAP107, AMER1, VAX1, PRELID3A, AC023790.2, PCDHGB7, MVP, TIMP1, CDC42EP1, HINT2, ILF2, ABHD1, ENSG00000267778, RPS5,
PLEKHG2, F10, YBEY, TRAJ26, HIC1, PDGFC, ENSG00000259577, PPM1K-DT, AFTPH, TEX261, CLPX, ENSG00000251569, LOC105370047, TLE5, MIR7973-1, AC104564.3, TRMT1L, ENSG00000273596, ENSG00000223813, AC124067.2, IQCB1, COQ7-DT, NRF1, FAM151B, MT-TE,
LINC01605, AC006581.1, ABHD15, AC116651.1, ZNF324B, GALT, ARID3B, SPHK1, DDB1, VTRNA1-1, TPM4, SRD5A3, TRAPPC2, AL441943.2, ENSG00000259115, ENSG00000230658, ENSG00000235420, ZRANB3, SEPTIN7P1, TTC9C, MYCL, ZNF556, U73169.1, ZNF780B, AC007881.2,
ZNF791, IGFBPL1, AGAP1, MYO18B, CTTNBP2, KHK, DLG3, APOC3, DOCK5, ENSG00000233225, APLP1, GPC1-AS1, ATE1, NUTM2B-AS1, XPA, ZDHHC2, CRELD2, CD68, HNRNPD, UBE2O, ZNF141, ADAT3, LETR1, TPR, AC025283.2,
WWP2, AC144831.1, FOXP4-AS1, ATP8B3, LOC105371279, CD38, NLRC4, DHFR, ADGRA2, RHOA, KIF27, TTC41P, KIF15, NNMT, MT-CO2, CCP110, OTUB2, NTRK2, ZRANB2, SDHAP1, GALNS, MB, AL158817.1, MIR4437, IRX3,
AC007787.1, MAGEF1, TTC28-AS1, LMO7, TRIM2, TAF15, WWC3, ENSG00000232532, ENSG00000229345, TFB1M, AL355870.1, HAGLR, CCNG1, HLA-C, TYW1, ENSG00000224415, PTCD1, ENSG00000270896, SMARCAD1-DT, TPST1, AC144836.1, ENSG00000279753, NIPSNAP1, ARHGAP27, USP13,
RAP1GAP, RPL4P6, RHOF, MTBP, LOC124906195, HOXA7, ZNF607, NCOA7, DNAJB9, S100A14, EDF1, ITGB1BP1, TMIE, LMBR1, SREBF2, HAPLN1, EIF4G2, SYNE4, ENSG00000234569, SDHAP4, BNIP3P44, FKBP3, LOC101929536, ROMO1, PGBD2,
AC009950.1, MT1G, ENSG00000235237, VRTN, ENSG00000257681, H3-3A, NME2, SEMA4G, UQCRHP1, RPL26, PRSS2, SAV1, KRCC1, CORO1A, REXO1, AL512625.2, RGR, E2F3-IT1, ABCC6P1, MIR4664, AC009041.4, CBFA2T3, MPP4, TRIM9, RN7SL304P,
BRINP3, TMC5-AS1, AMER3, FSD2, FAM171B, OCLN, NRBP2, NCAM2, SLC12A2-DT, ACOT1, VNN3P, DCAF6, TATDN3, TYSND1, EVA1A-AS, PGM5P3-AS1, BET1, SFTPB, RFX4, COG3, MIR3165, TAF9, DGKE, DYNC2LI1, ENSG00000260281,
GPSM3, SLC67A2, ENSG00000232259, CASP10, IGKV6D-41, RN7SKP116, ENSG00000250061, ENSG00000240704, MICALL1, CTNNBIP1, ALG5, IGFN1, METTL14, C1orf220, IFT43, C2orf69P1, DNAJC4, NKAIN4, LRRC3-DT, TMEM117, LOC101928796, LRP2, MIMS2, TRPM3, UBE2T,
UGT8, ITIH6, ENSG00000159712, AQP6, SMPD4BP, ENSG00000276470, STYK1, ZFP90, RFWD3, ANKRD34C-AS1, AC008667.3, SLC16A9, NFKBID, FRAT2, DMRT2, POLRMT, ENSG00000277143, CHRNA4, SRP14, LOC105370532, RMDN1, AC004771.4, ALDH3A1, RPL7AP82, CFLAR,
HEG1, SLC30A4, LDHB, VPS13C, CTSS, R3HCC1L, NDST2, TBC1D8-AS1, WDR76, SPICP4, LOC124900470, PTPRH, PPP1R9A, LINC00297, IGHV3-65, ZNRF3, CSMD1, COX19, NFIX, ENSG00000259068, OPRM1, DUT-AS1, CRYM, RPE, FBXL12,
GIMAP5, BISPR, SHROOM2, ATP6V0A1, PGRMC2, AC026124.2, MOAP1, ENSG00000267383, BLOC1S5, AL392172.1, AL158147.1, TIMM17B, PUM1, SH2B2, WDR41, GPR17, ARHGEF16, CDIN1, ENSG00000229559, AC004895.1, ENSG00000196605, FAM131A, ENSG00000254233, SNX30-DT, NID1,
MED28-DT, NR2C1, ZNF440, GNG4, ENSG00000233720, ENSG00000250654, ENSG00000137843, MTUS1-DT, RNU2-2, MAP3K8, MDN1, FAM81A, AC113418.1, TXNRD1-AS1, CDH18, ENSG00000225727, ASB15, MTSS1, CXCL10, RSL24D1, MCCC1, ASB1, NAPB, RNF182, ENSG00000224040,
SOCS3, ENSG00000277981, KCTD1, CCDC74BP1, ANG, ENSG00000245261, ENSG00000278953, SPTB, HLTF-AS1, HNRNPH3, RNA5SP207, FOLR1, FILIP1L, FAM234A, CT75, KCTD19, CFAP300, COG6, HOOK3, ARID4B, CIZ1, TMEM147-AS1, TWSG1-DT, H2AC10P, SNRPA,
GPR160, PDE8A, DCTPP1, SUGCT-AS1, EPRS1, WWOX-AS2, ENSG00000269749, MOCS2-DT, INPP5D, FAM78B, PIKFYVE, PSD4, AC011466.3, AL357127.1, NME3, TPCN2, ALDH1L1, GDPD5, PARVB, ENSG00000250906, MACC1, PRTN3, MSRB2, ADGRL2, HIVEP3,
ULBP1, FCF1, PSENEN, GNGT2, MYBL2, SLC16A6, XPNPEP3, NALF2, TRMT10C, LINC02958, GATAD1, ITPA, ENSG00000253460, FAM221A, ENSG00000272933, PXK, ACADL, MIR34B, H4C8, SMIM32, TAPBP, XKR4-AS1, IGLJ5, FGF14-AS2, SDHAF3,
RPS18P2, LRRC1, HNRNPA3, RPUSD1, AC019197.1, EIF4E, AP002336.2, AC009119.2, TWSG1, LHFPL4, PANK1-AS1, SOX1, TJP3, MAP4K2, ENSG00000276805, AFP, GALNT18-AS1, VMA21, NCOA3, SDAD1, EPC1-AS1, ENSG00000144455, SRRM3, VDR, CFAP52,
STK16, ENSG00000214161, MUC3A, LOC124900220, ENSG00000279581, AP001046.1, AC003991.1, NFS1, ENSG00000234636, ING3, SAXO2, GIPC2, RNA5SP374, DTX2, AC097372.1, ENSG00000279689, MIPEPP3, RPS21, AC145285.6, HMSD, SZRD1, GSK3B, ENSG00000227593, TMEM100, SERBP1
